Set: 15988031-TableS5
Species: Homo sapiens
Database: Harmonizome dataset GeneSigDB Published Gene Signatures
Study: PMID:15988031
Link: http://genesigdb.org/genesigdb/signaturedetail.jsp?signatureId=15988031-TableS5
Set type: PubMedID
Association: gene-PubMedID associations by PubMedID of publication reporting gene signature
Measurement: association by data aggregation

Genes (162):
ABCB10, ABCE1, ABCF2, ACAT1, AFG3L2, AK2, AK3, AKAP1, ALDH1B1, ALDH5A1, AMD1, ATP5MC1, ATP5MC3, ATP5MJ, ATPAF1, BCKDHB, BCS1L, C1QBP, CLPP, COG8, COQ3, COX11, CRY1, CYC1, CYCS,
DHODH, DLAT, DUT, ENDOG, FASN, FEN1, FH, GCAT, GCSH, GLDC, GLRX2, GLS, GLUD2, GLUL, GMPS, GOT2, GRPEL1, GRPEL2, HK2, HSPD1, HSPE1, IDH3B, LARS2, LIAS, MCCC2,
MDH2, ME2, MGST1, MIPEP, MLLT10, MMAB, MRPL1, MRPL11, MRPL13, MRPL18, MRPL19, MRPL23, MRPL3, MRPL32, MRPL34, MRPL36, MRPL37, MRPL39, MRPL42, MRPL45, MRPL46, MRPL47, MRPL50, MRPS12, MRPS15,
MRPS17, MRPS18B, MRPS2, MRPS22, MRPS23, MRPS25, MRPS26, MRPS27, MRPS28, MRPS30, MRPS34, MRPS35, MSH2, MSH6, MTHFD1, MTHFD2, MTIF2, MYCBP, NDUFA8, NDUFAB1, NDUFB6, NDUFB7, NDUFS1, NDUFS5, NDUFS6,
NDUFS7, NLN, NUDT1, NUDT15, NUP155, NUP214, OAT, ODC1, PCCB, PDHA1, PEMT, PHB1, PMPCA, PMS1, POLRMT, PPIF, PPP2R1B, PRDX3, PUS1, RNASEH1, SCO1, SDHB, SEPHS1, SFXN1, SHMT2,
SLC25A10, SLC25A13, SLC25A17, SLC25A19, SLC25A4, SOD2, SSBP1, SUCLG2, SUPV3L1, TFAM, TIMM10, TIMM13, TIMM17A, TIMM22, TIMM23, TIMM44, TIMM8A, TIMM8B, TOMM20, TOMM22, TOMM34, TOMM40, TOMM7, TOMM70, TOP1MT,
TRAP1, TSFM, TSN, TUFM, UNG, UQCRB, UQCRC1, VARS2, VDAC1, VDAC3, WARS2, WDR3
